# positive regulation of eosinophil differentiation

Organism: Homo sapiens
Source: Gene Ontology annotations
Aspect: biological process
Evidence codes: IEA electronic annotation

Any process that activates or increases the frequency, rate or extent of eosinophil differentiation.

Genes annotated directly (2):
- TRIB1 (tribbles pseudokinase 1): involved in, IEA
- IL5 (interleukin 5): involved in, IEA

Identifier: GO:0045645
Synonyms: up regulation of eosinophil differentiation; up-regulation of eosinophil differentiation; upregulation of eosinophil differentiation
Parent terms: is a positive regulation of granulocyte differentiation; is a regulation of eosinophil differentiation
Regulates: positively regulates eosinophil differentiation
